Organism: Danio rerio
Source: Gene Ontology annotations
Aspect: biological process
Evidence codes: IBA biological aspect of ancestor; ISS sequence or structural similarity

Genes annotated directly (2):
- slc38a2 (solute carrier family 38 member 2): involved in, ISS
- slc6a17 (solute carrier family 6 member 17): involved in, IBA

GO term: proline transport
The directed movement of proline, pyrrolidine-2-carboxylic acid, into, out of or within a cell, or between cells, by means of some agent such as a transporter or pore.
Identifier: GO:0015824
Parent terms: is a neutral amino acid transport; is a L-amino acid transport
Child terms with annotated genes: L-proline transmembrane transport (1)
